Phenotype: Purple urine
Species: Homo sapiens
Database: Human Phenotype Ontology gene annotations
Description: An abnormal purple color of the urine.
Identifier: HP:0040322
Parent terms: is a Abnormal urinary color

Genes with this phenotype in their diseases (4):
- ALAD (aminolevulinate dehydratase): Porphyria due to ALA dehydratase deficiency (ORPHA:100924, frequent)
- GATA1 (GATA binding protein 1): Congenital erythropoietic porphyria (ORPHA:79277, frequent)
- UROD (uroporphyrinogen decarboxylase): Hepatoerythropoietic porphyria (ORPHA:95159, frequent)
- UROS (uroporphyrinogen III synthase): Congenital erythropoietic porphyria (ORPHA:79277, frequent)
